Organism: Homo sapiens
Source: Rat Genome Database disease ontology annotations
Evidence codes: EXP inferred from experiment; IAGP association of genotype and phenotype; IEP expression pattern; ISO sequence orthology; ISS sequence or structural similarity

Genes annotated directly (77):
- ACE (angiotensin I converting enzyme): ISO PMID:9498404
- STAG2 (STAG2 cohesin complex component): IAGP from ClinVar PMID:25741868
- NOS3 (nitric oxide synthase 3): ISO PMID:29216632
- MYOD1 (myogenic differentiation 1): EXP from CTD PMID:21258934
- VEGFA (vascular endothelial growth factor A): ISO PMID:15879288
- MN1 (MN1 proto-oncogene, transcriptional regulator): IAGP from ClinVar PMID:25741868
- KCNQ5 (potassium voltage-gated channel subfamily Q member 5): EXP from CTD PMID:28189443
- PQBP1 (polyglutamine binding protein 1): IAGP from ClinVar PMID:21267006
- FOXC2 (forkhead box C2): EXP from CTD PMID:27663689
- TRPV4 (transient receptor potential cation channel subfamily V member 4): IAGP from ClinVar PMID:25741868
- KIF7 (kinesin family member 7): ISO PMID:25921351; ISS from MouseDO
- TRIO (trio Rho guanine nucleotide exchange factor): IAGP from ClinVar PMID:25741868
- BMP4 (bone morphogenetic protein 4): ISO PMID:18280291
- AGTR2 (angiotensin II receptor type 2): ISO PMID:22113494
- IGF2 (insulin like growth factor 2): treatment, ISO PMID:24352370
- GATA4 (GATA binding protein 4): EXP from CTD PMID:23426975; IAGP from ClinVar PMID:15863664; ISS from MouseDO
- MYRF (myelin regulatory factor): IAGP from ClinVar; IAGP from ClinVar PMID:25741868; IAGP PMID:30532227
- CCL2 (C-C motif chemokine ligand 2): EXP from CTD PMID:30418988
- SLC6A4 (solute carrier family 6 member 4): ISO PMID:24888825
- INSR (insulin receptor): EXP from CTD PMID:21433279
- PLS3 (plastin 3): IAGP from ClinVar PMID:25741868; ISS from MouseDO
- FREM1 (FRAS1 related extracellular matrix 1): EXP from CTD PMID:23221805; IAGP PMID:23221805; ISO PMID:23221805; 2 more
- SFTPA1 (surfactant protein A1): treatment, ISO PMID:11051153
- KIF1A (kinesin family member 1A): IAGP from ClinVar PMID:25741868
- CCN2 (cellular communication network factor 2): EXP from CTD PMID:20939759
- CBL (Cbl proto-oncogene): ISO PMID:23143077
- MYH7 (myosin heavy chain 7): IAGP from ClinVar PMID:12707239
- ACTB (actin beta): IAGP from ClinVar PMID:25741868
- IGF1R (insulin like growth factor 1 receptor): EXP from CTD PMID:20620343
- FGFRL1 (fibroblast growth factor receptor like 1): EXP from CTD PMID:20938900; IAGP from ClinVar PMID:25741868
- SLIT2 (slit guidance ligand 2): ISO PMID:19944214
- SCNN1B (sodium channel epithelial 1 subunit beta): ISO PMID:16214817
- SFTPB (surfactant protein B): treatment, ISO PMID:11051153
- EPO (erythropoietin): EXP from CTD PMID:27880037
- IGF2R (insulin like growth factor 2 receptor): EXP from CTD PMID:20620343
- HTR2A (5-hydroxytryptamine receptor 2A): ISO PMID:24888825
- DES (desmin): EXP from CTD PMID:27651373; IAGP from ClinVar PMID:14724127
- ARMC9 (armadillo repeat containing 9): IAGP from ClinVar PMID:17576681
- ARID1A (AT-rich interaction domain 1A): IAGP from ClinVar; IAGP from ClinVar PMID:25741868
- OGT (O-linked N-acetylglucosamine (GlcNAc) transferase): IAGP from ClinVar PMID:25741868
- SOD2 (superoxide dismutase 2): ISO PMID:26534761
- ATP7A (ATPase copper transporting alpha): ISO PMID:25319798
- PTGER1 (prostaglandin E receptor 1): ISO PMID:29115963
- SOD1 (superoxide dismutase 1): ISO PMID:26534761
- WDR44 (WD repeat domain 44): IAGP from ClinVar PMID:25741868
- CDK8 (cyclin dependent kinase 8): IAGP from ClinVar PMID:25741868
- MKS1 (MKS transition zone complex subunit 1): IAGP from ClinVar PMID:16415886
- EP300 (EP300 lysine acetyltransferase): IAGP from ClinVar PMID:25741868; ISO PMID:24488106
- LZTR1 (leucine zipper like post translational regulator 1): IAGP from ClinVar PMID:25741868
- FRAS1 (Fraser extracellular matrix complex subunit 1): IAGP from ClinVar PMID:24700879; IAGP from ClinVar PMID:25741868
- SMARCA4 (SWI/SNF related BAF chromatin remodeling complex subunit ATPase 4): IAGP from ClinVar PMID:25741868
- IGFBP5 (insulin like growth factor binding protein 5): ISO PMID:19844724
- SCNN1A (sodium channel epithelial 1 subunit alpha): ISO PMID:16214817
- CEP290 (centrosomal protein 290): IAGP from ClinVar PMID:25741868
- FBN1 (fibrillin 1): IAGP from ClinVar PMID:25736269
- FOXF1 (forkhead box F1): EXP from CTD PMID:27663689
- IGF1 (insulin like growth factor 1): ISO PMID:11409163
- STAT3 (signal transducer and activator of transcription 3): EXP from CTD PMID:25812446
- WNT11 (Wnt family member 11): EXP from CTD PMID:25783350
- SLIT3 (slit guidance ligand 3): ISO PMID:19944214; ISS from MouseDO
- WT1 (WT1 transcription factor): EXP from CTD PMID:21072664; ISS from MouseDO
- SETD2 (SET domain containing 2, histone lysine methyltransferase): IAGP from ClinVar PMID:25741868
- TNF (tumor necrosis factor): ISO PMID:10541330
- TRPS1 (transcriptional repressor GATA binding 1): IAGP from ClinVar PMID:11112658
- RAD21 (RAD21 cohesin complex component): IAGP from ClinVar PMID:25741868
- LCN2 (lipocalin 2): IEP PMID:27592368; ISO PMID:27592368
- MET (MET proto-oncogene, receptor tyrosine kinase): IAGP from ClinVar PMID:14559814
- PMM2 (phosphomannomutase 2): IAGP from ClinVar PMID:11156536
- RHOA (ras homolog family member A): EXP from CTD PMID:25783350
- PTGIR (prostaglandin I2 receptor): ISO PMID:29115963
- IGFBP3 (insulin like growth factor binding protein 3): ISO PMID:19844724
- GATA6 (GATA binding protein 6): IAGP from ClinVar PMID:24385578; ISO PMID:18280291
- PIM1 (Pim-1 proto-oncogene, serine/threonine kinase): EXP from CTD PMID:25812446
- ELN (elastin): ISO PMID:12194112
- LTBP4 (latent transforming growth factor beta binding protein 4): IAGP from ClinVar PMID:25741868
- NIPBL (NIPBL cohesin loading factor): IAGP from ClinVar PMID:25741868
- CLCN4 (Cl-/H+ antiporter 4): IAGP from ClinVar PMID:27550844

Genes annotated directly: IAGP from ClinVar (7):
ROBO4 TBX1 FREM2 PIGL KMT2D FRMPD4 TAF1

Genes annotated directly: ISS from MouseDO (6):
SOX7, NDST1, LRP1, ZFPM2, PDGFRA, NR2F2

Further genes annotated to more specific terms (3):
ALDH1A2, LRP2, PAX3

Disease: congenital diaphragmatic hernia
A diaphragm disease characterized by the lack of development of all or part of the diaphragm, which results in an abnormal opening that allows the stomach and intestines to move into the chest cavity and crowd the heart and lungs.
Identifier: DOID:3827
Synonyms: agenesis of hemidiaphragm; Bochdalek hernias; CDH; congenital diaphragmatic defect; congenital diaphragmatic defects; congenital diaphragmatic hernias
Parent terms: is a physical disorder; is a Congenital Abnormalities; is a Diaphragmatic Hernia
Child terms with annotated genes: Donnai-Barrow syndrome (1); Diaphragmatic Hernia 3 (1); Anterior Diaphragmatic Hernia (1); Diaphragmatic Hernia 4 (1); Diaphragmatic Hernia 1 (4)
